GAGE2A (Homo sapiens): relations recorded in curated interaction databases

GAGE2A interacts with GMCL1 (BioGRID) [PMID 32296183]; GNMT (BioGRID) [PMID 32296183].